Gene list: microtubule-severing ATPase activity (GO:0008568)
Species: Caenorhabditis elegans
Database: WormEnrichr library GO Molecular Function 2018
Set type: genes annotated to a Gene Ontology molecular function

Genes (9):
- figl-1 (AAA domain-containing protein;Fidgetin-like protein 1;Spastin/Vps4 C-terminal domain-containing protein)
- vps-4 (vesicle-fusing ATPase)
- mei-1 (Meiotic spindle formation protein mei-1)
- F47G4.5 (Katanin_con80 domain-containing protein)
- F47G4.4 (WD_REPEATS_REGION domain-containing protein)
- spas-1 (Spastin homolog)
- mei-2 (Meiotic spindle formation protein 2)
- R09E10.5 (uncharacterized protein)
- F54D1.6 (uncharacterized protein)
